Organism: Homo sapiens
Source: Harmonizome dataset TargetScan Predicted Nonconserved microRNA Targets
Set type: microRNA
Association: target gene-microRNA associations predicted using nonconserved miRNA seed sequences
Measurement: association by computational motif search

Genes (52):
- GOLGA6A (golgin A6 family member A)
- TMEM120B (transmembrane protein 120B)
- FSCB (fibrous sheath CABYR binding protein)
- PRKAA2 (protein kinase AMP-activated catalytic subunit alpha 2)
- LARP1B (La ribonucleoprotein 1B)
- SLC36A2 (solute carrier family 36 member 2)
- RFNG (RFNG O-fucosylpeptide 3-beta-N-acetylglucosaminyltransferase)
- SLC14A1 (solute carrier family 14 member 1 (Kidd blood group))
- SCAF11 (SR-related CTD associated factor 11)
- CDC14A (cell division cycle 14A)
- EXD2 (exonuclease 3'-5' domain containing 2)
- DHDDS (dehydrodolichyl diphosphate synthase subunit)
- ZNF530 (zinc finger protein 530)
- CYP8B1 (cytochrome P450 family 8 subfamily B member 1)
- JMJD6 (jumonji domain containing 6, arginine demethylase and lysine hydroxylase)
- RAD50 (RAD50 double strand break repair protein)
- ZNF737 (zinc finger protein 737)
- ASAP3 (ArfGAP with SH3 domain, ankyrin repeat and PH domain 3)
- KLC1 (kinesin light chain 1)
- GOLGA6C (golgin A6 family member C)
- SHQ1 (SHQ1, H/ACA ribonucleoprotein assembly factor)
- USP50 (ubiquitin specific peptidase 50)
- NUBPL (NUBP iron-sulfur cluster assembly factor, mitochondrial)
- EPM2AIP1 (EPM2A interacting protein 1)
- TXNDC5 (thioredoxin domain containing 5)
- SEC14L5 (SEC14 like lipid binding 5)
- MAN2B2 (mannosidase alpha class 2B member 2)
- UFM1 (ubiquitin fold modifier 1)
- DCP2 (decapping mRNA 2)
- OTULINL (OTU deubiquitinase with linear linkage specificity like)
- SCO1 (synthesis of cytochrome C oxidase 1)
- PET117 (PET117 cytochrome c oxidase chaperone)
- ZC3H15 (zinc finger CCCH-type containing 15)
- CALU (calumenin)
- MAP6D1 (MAP6 domain containing 1)
- ZCCHC9 (zinc finger CCHC-type containing 9)
- EIF5B (eukaryotic translation initiation factor 5B)
- FCGRT (Fc gamma receptor and transporter)
- CD209 (CD209 molecule)
- PUM1 (pumilio RNA binding family member 1)
- IGF1 (insulin like growth factor 1)
- SEC11A (SEC11 homolog A, signal peptidase complex subunit)
- SNED1 (sushi, nidogen and EGF like domains 1)
- ZNF431 (zinc finger protein 431)
- CFAP90 (cilia and flagella associated protein 90)
- ZNF677 (zinc finger protein 677)
- TMEM127 (transmembrane protein 127)
- POU6F1 (POU class 6 homeobox 1)
- PLEKHG7 (pleckstrin homology and RhoGEF domain containing G7)
- IFNA4 (interferon alpha 4)
- ARHGAP39 (Rho GTPase activating protein 39)
- IFNA17 (interferon alpha 17)

Set: hsa-miR-4636
Link: http://www.targetscan.org/cgi-bin/targetscan/vert_70/targetscan.cgi?mirg=hsa-miR-4636
